# positive regulation of transforming growth factor beta receptor signaling pathway (GO:0030511)

Organism: Caenorhabditis elegans
Source: WormEnrichr library GO Biological Process 2018
Set type: genes annotated to a Gene Ontology biological process

Genes (10):
- tsp-12 (Tetraspanin-12)
- tph-1 (Biopterin-dependent aromatic amino acid hydroxylase family profile domain-containing protein)
- tsp-14 (Tetraspanin-14)
- tsp-21 (Tetraspanin-21)
- sup-17 (Disintegrin and metalloproteinase domain-containing protein 10 homolog)
- daf-11 (Receptor-type guanylate cyclase daf-11;guanylate cyclase)
- dbl-1 (Protein dbl-1)
- sma-10 (Leucine-rich repeats and immunoglobulin-like domains protein sma-10)
- sma-6 (Serine/threonine-protein kinase receptor sma-6)
- sma-3 (Dwarfin sma-3)
